Organism: Candida tropicalis MYA-3404
Source: Gene Ontology annotations
Aspect: biological process
Evidence codes: IEA electronic annotation

Genes annotated directly: acts upstream of or within, IEA (31):
- CDC60 (leucine--tRNA ligase)
- CTRG_00760 (isoleucine--tRNA ligase)
- CTRG_00789 (glutamate--tRNA ligase)
- CTRG_02971 (tyrosine--tRNA ligase)
- CTRG_03001 (putative serine--tRNA ligase)
- CTRG_03581 (cysteine--tRNA ligase)
- CTRG_04449 (arginyl-tRNA synthetase)
- CTRG_04758 (aspartate--tRNA ligase)
- CTRG_05125 (asparagine--tRNA ligase)
- CTRG_05159 (proline--tRNA ligase)
- DED81 (asparagine--tRNA ligase)
- DPS1-1 (aspartate--tRNA ligase)
- FRS2 (phenylalanine--tRNA ligase subunit alpha)
- GLN4 (glutamine--tRNA ligase)
- GRS1 (glycine--tRNA ligase)
- GUS1 (glutamate--tRNA ligase)
- ILS1 (isoleucine--tRNA ligase)
- KRS1 (lysine--tRNA ligase)
- MES1 (methionine--tRNA ligase)
- MSF1 (phenylalanine--tRNA ligase)
- MSK1 (lysine--tRNA ligase)
- MSM1 (methionine--tRNA ligase)
- MST1 (threonine--tRNA ligase)
- MSW1 (tryptophan--tRNA ligase)
- NAM2 (leucine--tRNA ligase)
- PRS (putative proline--tRNA ligase)
- SES1 (serine--tRNA ligase)
- THS1 (threonine--tRNA ligase)
- TYS1 (tyrosine--tRNA ligase)
- VAS1 (valine--tRNA ligase)
- WRS1 (tryptophan--tRNA ligase)

Further genes annotated to more specific terms (4):
FRS1 ALA1 CTRG_04450 CTRG_03507

GO term: tRNA aminoacylation for protein translation
The synthesis of aminoacyl tRNA by the formation of an ester bond between the 3'-hydroxyl group of the most 3' adenosine of the tRNA and the alpha carboxylic acid group of an amino acid, to be used in ribosome-mediated polypeptide synthesis.
Identifier: GO:0006418
Parent terms: is a tRNA aminoacylation; part of translation
Child terms with annotated genes: alanyl-tRNA aminoacylation (2); arginyl-tRNA aminoacylation (2); asparaginyl-tRNA aminoacylation (2); aspartyl-tRNA aminoacylation (1); cysteinyl-tRNA aminoacylation (1); glutamyl-tRNA aminoacylation (2); glutaminyl-tRNA aminoacylation (1); glycyl-tRNA aminoacylation (1); isoleucyl-tRNA aminoacylation (2); leucyl-tRNA aminoacylation (2); lysyl-tRNA aminoacylation (2); methionyl-tRNA aminoacylation (2); phenylalanyl-tRNA aminoacylation (3); prolyl-tRNA aminoacylation (2); seryl-tRNA aminoacylation (2); threonyl-tRNA aminoacylation (2); tryptophanyl-tRNA aminoacylation (2); tyrosyl-tRNA aminoacylation (2); valyl-tRNA aminoacylation (1)
